Organism: Danio rerio
Source: Alliance of Genome Resources disease annotations
Evidence codes: IEA electronic annotation

Associated genes (1):
- gtf2h5 (general transcription factor IIH subunit 5): implicated via orthology, IEA based on GTF2H5 (Hsa)

Disease: photosensitive trichothiodystrophy 3
A photosensitive trichothiodystrophy that has material basis in homozygous or compound heterozygous mutation in the GTF2H5 gene on chromosome 6q25.3.
Identifier: DOID:0111871
Synonyms: trichothiodystrophy, complementation group A; TTD3; TTDA
Parent terms: is a autosomal recessive disease; is a photosensitive trichothiodystrophy
